# BIOCARTA_CDMAC_PATHWAY

Organism: Mus musculus
Source: MSigDB 2026.2.Mm, BioCarta pathways

Cadmium induces DNA synthesis and proliferation in macrophages. Exposure to divalent cadmium ions (Cd2+) is a known cancer risk factor, but the molecular mechanisms responsible for the inappropriate induction of cellular proliferation by cadmium are still being figured out. One cellular model used to study this process is macrophages grown in culture. In cultured macrophages, cadmium acts both at the cell surface and in the cytoplasm to induce proliferation. At the cell surface, cadmium interacts with a pertussis-sensitive cell surface receptor, probably a Gi-coupled GPCR, to stimulate proliferation. Cadmium can enter cells through calcium ion channels and once in cells affects calcium release by the ER. In addition to changes in intracellular calcium, the proliferative effects of cadmium are mediated by the Ras/Map kinase pathway, and also NF-kB. Inhibition of phospholipase C, map kinases, or NF-kB with a variety of pharmacological inhibitors all blocked the activation of cellular proliferation by cadmium. Protein kinase C is also activated by cadmium, upstream of the Map kinase pathway. Changes in transcription induced by cadmium include induction of immediate early genes like fos, jun, and myc. In addition to inducing cellular proliferation, cadmium also is slightly genotoxic due to inhibition of DNA repair, activates stress genes, and inhibits the immune system. The immuno-modulatory effects observed with cadmium treatment may also involvement transcriptional disregulation, including the expression of cytokines such as IL-4, IL-10, and TNF-alpha. Although macrophages have been used for many studies, other cell types are also the target of cadmiums toxicity.

Members (15):
Prkcb, Raf1, Prkca, Map2k1, Mapk3, Hras, Mapk1, Fos, Nfkb1, Tnf, Plcb1, Myc, Jun, Rela, Nfkbia
